Organism: Homo sapiens
Source: KEA3, GTEx.coexp library
Content: genes co-expressed with the kinase across GTEx samples

Co-expressed genes (300):
JPH3, ADGRB1, KCNK4, CHRNB2, CACNA1E, OTOF, BTBD9, SYNPR, SVOP, ANKRD34B, B4GAT1, CPLX1, PDYN, NRSN2, KCTD17, FBXL16, RGS14, CACNG3, LGI1, GPR158-AS1, MAP2, WNT10B, EPB41L1, RIMS4, SORCS3,
PPP4R4, ST8SIA3, CGREF1, PLPPR5, SERP2, FAM171A1, HPCAL4, LRRC7, PPP1R16B, RGS20, DCLK2, TMEM132D, NGEF, KNCN, GRM5, GABRA5, FKBP1B, CSMD2, PJA1, FAM237A, CDK5R2, THRA, LINC01551, BAIAP2-DT, DGKB,
ARHGEF9, STMN3, LINC01250, GRM3, MLF2, NSG2, AJAP1, NCAN, KIRREL3, SHISA7, ATP2B1, ARNT2, NRSN1, KCNJ4, WNT8A, SCN3A, NSF, ZMAT4, THY1, TSPYL1, PHYHIP, SHISA9, OPRK1, DLGAP2, SNPH,
GPR52, PPP3CA, SLC25A23, PACSIN1, LRRC4B, GNG7, SPRYD3, GABRA4, ASPNAT, LINC02282, SH2D5, TMEM158, PLPPR3, DLX6, SPEF1, CRACDL, IMPG1, CNMD, LRTM2, AP1S1, NIM1K, BRINP1, PPP1R1B, GRIA2, YJEFN3,
CTXN1, CCDC106, HTR1D, HAR1B, SNN, ANKS1B, PPFIA2, LRRC4C, PPP2R2B, LRRTM2, DCTN1-AS1, FRMPD4, ANO3, DCX, PPP2R2C, MZT1, PCP4, GRIN2B, ELMOD1, CXXC4-AS1, ANKRD34C-AS1, CASKIN1, NCDN, TMEM271, LINC00290,
MAP7D2, GPR149, KCNIP1, PRKACB, ADGRB2, CACNG4, FAM171B, ATP2B1-AS1, CALM3, ABI2, MORN4, GAD1, PCDHGC5, NRGN, HTR6, PRKCB, GPR45, RPRML, ADAM23, TSPAN7, PCDH8, LINC01616, PSD, CFAP20DC-AS1, ICAM5,
CDH8, PTPRN2, ATP6V1H, SLC9A6, TMEM130, HABP4, MAP3K10, PDE1B, LINC02346, SYN2, AKAP5, BEX2, KIF3C, PLPPR4, NETO1, GABRB3, B3GALT5-AS1, SNX32, DLG4, KCNF1, HCN2, MGAT5B, WNT1, CA11, PIANP,
C4orf50, SEPTIN5, CELF5, DRD1, GABBR1, KCNQ3, APBA1, C2CD2L, CELF2-DT, OBSCN-AS1, JPH4, CHRM4, ARF3, SYT5, GNAL, CSRNP3, GPR6, LINC02299, CNNM1, LRRTM1, EPHX4, ASTN1, KCNH3, STK32C, C2orf80,
KLHL35, VSTM2A, ARPP21, NYAP1, SLITRK5, HSPBP1, CIT, PRKCG, ATP9A, PLPPR1, CAMK1G, TUNAR, TMBIM7P, DLGAP3, INHBA-AS1, CDH4, KCTD4, MAGEE1, AK5, PRMT8, ITPKA, RGS7, GRIN1, KCNA4, NETO2,
ANKRD63, RESP18, NECAB2, FOXG1, GAD2, ACTR3B, RAB40B, ELFN2, C11orf87, PTPN5, FAIM2, INSYN2A, DLG2, LINC01122, IDS, HPCA, NCS1, GABRA2, KCNH4, LMTK3, SIX3-AS1, LINC02525, GNAO1, PRRT3, BCR,
DACH2, KLF16, HRH3, CDH9, ARPP19, KHDRBS2, GRM7, C1QTNF4, PPP3R1, LRRTM3, SLC32A1, LAMP5, SP9, SOWAHA, CSMD3, VSTM2A-OT1, PREPL, CYP46A1, EFNB3, MYT1L, LYRM9, GRIA3, RAPGEF4-AS1, CHN1, PNMA2,
DRD3, CHRM1, CDK5, KCNIP4, MMP17, DLL3, DPF1, CSMD1, TAGLN3, LZTS1, SMIM45, LIN28B-AS1, MAPK1, SNTG1, ATL1, SOX1-OT, POU3F4, LMF1, FGF13, FRRS1L, ARHGEF4, SLC1A2, HTR2C, JAKMIP1, WASF1

Kinase: CAMKV (CaM kinase like vesicle associated)
